# immunodeficiency 55

Organism: Rattus norvegicus
Source: Alliance of Genome Resources disease annotations
Evidence codes: IEA electronic annotation

A combined immunodeficiency characterized by intrauterine growth retardation and a defect in DNA replication causing impaired immune cell differentiation in the bone marrow resulting in natural killer cell deficiency and chronic neutropenia that has material basis in homozygous or compound heterozygous mutation in the GINS1 gene on chromosome 20p11.21.

Associated genes (1):
- Gins1 (GINS complex subunit 1): implicated via orthology, IEA based on GINS1 (Hsa)

Identifier: DOID:0111993
Synonyms: combined immunodeficiency due to GINS1 deficiency; IMD55
Parent terms: is a autosomal recessive disease; is a combined immunodeficiency
